GO term: N-terminal peptidyl-methionine acetylation
Species: Danio rerio
Database: Gene Ontology annotations
Description: The acetylation of the N-terminal methionine of proteins to form the derivative N-acetyl-L-methionine.
Identifier: GO:0017196
Parent terms: is a N-terminal protein amino acid acetylation; is a peptidyl-methionine modification
Aspect: biological process
Evidence codes: ISS sequence or structural similarity

Genes annotated directly (1):
- naa60 (N-alpha-acetyltransferase 60, NatF catalytic subunit): involved in, ISS
